# abnormal hepatic portal vein connection

Organism: Mus musculus
Source: Mouse Genome Informatics, Mammalian Phenotype annotations of single-gene genotypes

any anomaly of the connection site of the right or left branch of the hepatic portal vein to the liver

Genes whose perturbation gives this phenotype (4):
- Brd2 (bromodomain containing 2): Brd2<em1(IMPC)Wtsi>/Brd2<em1(IMPC)Wtsi>
- Crim1 (cysteine rich transmembrane BMP regulator 1): Crim1<em1(IMPC)Wtsi>/Crim1<em1(IMPC)Wtsi>
- Setd5 (SET domain containing 5): Setd5<tm1a(EUCOMM)Wtsi>/Setd5<+>
- Tulp4 (TUB like protein 4): Tulp4<tm1a(KOMP)Wtsi>/Tulp4<+> PMID:38115643

Identifier: MP:0013814
Synonyms: abnormal portal vein attachment
Parent terms: is a abnormal hepatic portal vein morphology
